Gene set: Chromosome
Species: Homo sapiens
Database: Harmonizome dataset COMPARTMENTS Text-mining Protein Localization Evidence Scores 2025
Description: A structure composed of a very long molecule of DNA and associated proteins (e.g. histones) that carries hereditary information. (Gene Ontology, GO_0005694)
Link: http://amigo.geneontology.org/amigo/term/GO:0005694
Set type: cellular component
Association: protein-cellular component associations from automated text-mining of biomedical literature
Measurement: association by text-mining

Genes (1000):
H3-5, H3-4, H3-7, TP53, MYC, CTCF, H2AC20, HDAC9, H2BC21, EZH2, ATM, SMARCA4, DNMT1, HDAC1, GAPDH, BRCA1, EP300, RAD51, H4C7, CDKN2A, KAT2B, CD4, AKT1, DNMT3A, IL6,
PARP1, PCNA, ESR1, HDAC2, CASP3, TP53BP1, SIRT1, TNF, BCL2, TERT, KAT2A, CHEK1, BRCA2, INS, H1-0, TGFB1, PIK3CA, CD8A, SOX2, CTNNB1, POU5F1, KDM1A, IL1B, DNMT3B, BRD4,
TFAM, MTOR, RAD21, HDAC3, CENPA, H2AZ1, SMARCA2, PPARGC1A, H2AX, CCND1, STAT3, IFNG, PIK3CG, PTEN, PIK3CB, ARID1A, ATRX, NANOG, EGFR, ANXA5, MECP2, AURKB, EHMT2, JUN, HIF1A,
PRKDC, RAD50, ERBB2, CDK1, SUV39H1, SDHC, CDPF1, CYCS, E2F1, STUB1, SMC3, KLF4, SMARCB1, FOXA1, BANF1, SETD2, YY1, CREB1, NFKB1, SMARCA5, DNAH8, RUNX1, SUZ12, TET2, SETD1A,
KMT2A, TERF1, PPARG, MDM2, RAD52, KDM6A, CDK4, CDK2, XRCC6, SERPINA2, SETDB1, IL10, FOS, BAX, NCOR1, EGF, CBX5, PTPRC, MYB, HDAC8, CD34, TBP, BRAF, CREBBP, CD274,
EXO1, SRY, CDC6, KAT5, SIRT2, TET1, KIT, SMARCA1, RBBP8, IL2, PLK1, CCNA2, CTCFL, GATA3, LMNB1, SPI1, GATA1, PIWIL1, CXCL8, PIWIL4, WRN, FANCD2, XRCC5, LOC102723407, STAT1,
CDC45, POLGARF, CCNB1, CCNL2, MUS81, MAF, FOXO1, DICER1, CHD4, DOT1L, LGALS4, MDFIC, MYCN, CGAS, CDT1, SPO11, BUB1B, IL4, SMARCC1, CCL2, RCOR1, MDC1, NDC80, CHD1, BUB1,
TINF2, KDM6B, COMMD3-BMI1, HDAC4, PBRM1, TLR4, XRCC1, TOP2A, IDH1, MLH1, IGF1, HSP90AA1, IGF2, CBX3, BCL2L1, BRD2, BIRC5, CASP9, CHIA, SOX9, HSP90AB1, MAPK3, CDC20, BCL6, WDR5,
SLCO6A1, TOPBP1, NIPBL, FEN1, PGR, ESPL1, IL1A, FOXP3, PTGS1, CD44, GATA2, HSPA4, DNA2, CCNA1, SNAI1, FOXO3, CD19, TRIM28, EGR1, NOTCH1, OGG1, NR3C1, MYOD1, ARID1B, DNMT3L,
DNTT, GLB1, MPO, IFNA1, CBX1, TBL1X, SMC1A, CASP8, KMT2C, SIN3A, ZEB1, TLR9, H2BC1, IFNB1, NF1, SRC, CDK6, MMP9, ETS1, PAX5, SRCAP, CEBPA, BDNF, PALB2, RELA,
TOP1, CTLA4, GATA4, SDHB, HDAC11, H2BC5, DAXX, CENPB, HOXA9, KDM4A, ERCC1, FOXM1, ABL1, FN1, UHRF1, CDKN2B, SMAD3, SRSF1, HMGB1, KMT2D, SIRT6, RUNX2, BRD3, REC8, NRAS,
HPRT1, HNMT, RNF8, RBBP4, H2BC12, IRF4, CSF2, H2BC3, MFN2, PADI4, SYCP3, H2BC11, H2BC17, GSK3B, PTTG1, POLI, IL18, CASP1, ITGAM, TCHP, H2BW1, H2BC26, H2BC9, H2BC15, RAD9A,
SMAD4, H2BC14, H2BC13, HMGA2, APOE, H2BC12L, H2BW2, H2BC18, H2BK1, PINK1, CXCR4, XPO1, RNF2, NCAM1, MSH2, JAK2, IKZF1, MSH6, STAT5B, CENPE, ARID2, CDK9, POLE, TET3, NPM1,
RAD18, TWNK, MMUT, AURKA, IDH2, STAT5A, FOXA2, HDAC6, POLR2A, KDM5C, SIRT3, RNF168, CHD7, PPARA, RARA, ALK, AGO2, KDM5A, POTEF, LOX, CENPC, PRDM1, KDM5B, STAG2, XRCC4,
SHH, WT1, FLT3, PAX6, PIK3C3, FANCM, ELANE, NFE2L2, BUB3, PRMT5, PSIP1, NRF1, IRF3, CENPS-CORT, SMARCC2, BRDT, IRF1, WAPL, PTTG2, RUNX3, ATRIP, CD28, PTGS2, CXCL1, LEP,
LEF1, INCENP, MGMT, EED, WEE1, STN1, APEX1, KAT6A, MCL1, SMAD2, CDKN1B, SMC5, RBBP7, EME1, EWSR1, B2M, TMC6, LMNA, CDC7, CHD3, SNAI2, SATB1, IL13, RTEL1, SOD2,
TBX21, RAD17, MCM4, CCR5, JARID2, SUPT16H, POLL, ZNF569, DROSHA, RB1, APP, SMARCE1, SLX4, RAG1, JAG2, SETD7, ZNF436, ZNF629, BCR, ZNF44, ZNF763, ZNF501, DNM1L, ACTL6A, MLLT3,
GATA6, MEIS1, PDCD1, TAL1, FANCI, BCL2L11, RBPJ, FMR1, NFKBIA, PDGFRA, XPA, NSD2, RMI1, MYH14, EPAS1, ASXL1, PECAM1, CD5, SSBP1, CEBPB, PARP2, KDM3A, SUMO1, PKM, CD38,
TWIST1, IGF1R, ASCL1, YAP1, RAD51C, BMAL1, REL, CCL5, KMT5A, TFPI, ESR2, DBF4, MYD88, TLR2, CARM1, NEUROD1, MCM3, EHMT1, FANCA, SLC2A1, PDS5A, REV1, MEF2C, MYOG, HRAS,
CENPF, SYP, E2F4, ICAM1, GPX3, BMP4, COX4I1, ERCC2, TAF1, MFN1, PRKN, CDX2, MEN1, GPX2, EOMES, HMOX1, POT1, BARD1, ATF3, PRMT1, LOC124905743, PRDM9, ESRRB, CDC25A, BECN1,
SUV39H2, CCND2, GADD45A, TDG, REST, LIG4, FGF4, SMARCAL1, PROM1, RNF20, KDM4C, NSD1, FCGR3B, FBXW7, ZEB2, CTBP1, CAMKMT, PIF1, TCF7, KDM4B, CCNE1, FGFR1, GPX7, TLR7, ADIPOQ,
ACE, MMP2, GPX5, EBF1, NUF2, DDB1, IFIH1, BATF, GPX8, CLSPN, GPX6, KNL1, SIRT7, PGK1, VDAC1, GCG, RECQL4, RASSF1, HUS1, CDH2, GZMB, EPCAM, STK11, LIN28A, SRSF2,
RPS6KB1, TERF2, DKC1, FGF8, KEAP1, TBX1, SOX10, CXCL12, CDKN3, SYCP1, KLF5, REV3L, RAG2, APAF1, PRKACB, PAX3, FASLG, RET, FTO, TRIM33, RING1, FBL, MAD2L2, GPT, MAP2K1,
CDKN1C, POLD1, ESRRA, IRF8, KDR, BCL11A, SREBF1, MCM5, BPTF, SMARCD1, FIS1, CHD8, CYP19A1, ETV6, H1-2, ADCY10, GLI1, METTL3, RIGI, RCC1, CD68, MCM6, SOX4, CSF3, SRF,
KLF1, LBR, LMO2, KLF2, MCM10, KDM2B, STAT6, RECQL, FGFR2, JUND, FGF10, CD36, IL7R, TK2, UNG, NCOR2, DUX4, TOP2B, SERPINE1, KAT7, IL7, FGF5, MACROH2A1, FOXP1, CSF1,
SSRP1, ACE2, ASF1A, CLOCK, SGO1, PRKACG, WDHD1, ITGAX, TOP3A, FOSL1, ASH2L, ERVW-1, TMPRSS2, LIF, FUS, LDHA, SMC4, SUPT6H, IL5, IL3, H1-4, FGF7, GFAP, PPARGC1B, CTC1,
SALL4, PMS2, TOMM20, HJURP, FGF9, PARG, COL1A1, TLR3, DHFR, POLRMT, TBK1, POMC, SCARB1, CD40, HLTF, FHIT, FGF3, NES, SNRPN, GTF2B, ESCO1, HMGN1, PHC3, EMD, HNRNPU,
HDAC5, DDB2, POLM, CDCA8, JAK1, BRD7, FGFR3, MITF, USF1, SOX17, AHR, EZH1, KIF2C, MTA1, CDK7, NKX2-1, EXOSC10, SNRNP70, SMARCD3, XRCC3, CD86, PBX1, RBBP5, HNF1A, H2AZ2,
TBX5, BRD9, FUT4, KAT8, OLIG2, PAX7, AICDA, PDGFRB, FGF18, SDHA, HAVCR2, MSH3, UBE2I, PAICS, CD24, TFAP2A, ERCC3, NR4A1, SCARB2, TBX3, ATG5, AGO1, FGF17, SNCA, NHEJ1,
SUPT5H, VCAM1, KITLG, IRF7, E2F2, CCN2, PSMD5, USP7, ZFX, IL33, RHOA, TRRAP, DNASE1, CBX2, NUP98, TRIM21, SOD1, FGF13, KIF11, RUVBL1, MORF4L1, TFB2M, FGF20, EP400, CALM3,
IL15, XIAP, FGF6, UBE3A, FGF16, CCL3, INSR, THY1, CENPT, MAPK1, CD80, CDC25C, PPIG, RELB, TRIM24, MAPK8, PAXIP1, OTX2, UIMC1, PMAIP1, ZFY, GFI1, FGF22, GSDMD, CD40LG,
UCP1, CXXC1, MUTYH, CKM, HNRNPK, BAZ1A, CBX7, NCOA1, EGR2, RUVBL2, MAPT, NFATC1, HBB, E2F3, AIM2, EPRS1, FOSL2, DLK1, LAG3, MEF2A, ATG7, YBX1, CCR7, ESCO2, AGO4,
BNIP3, KMT5B, TUG1, TFAP2C, ELAVL1, ZBTB16, ASF1B, TEAD4, SMCHD1, CCNT1, ETS2, CASP7, SOX11, CD69, UBTF, RAD51D, MAU2, PRDM2, RXRA, TNFRSF1A, HDAC10, MX1, UCN, EIF2AK3, NSD3,
PRIMPOL, MRC1, SQSTM1, NTRK1, CKB, KAT6B, NOTCH2, DGCR8, CS, DMRT1, ENO2, TGFBR2, CKMT2, CDCA5, ISL1, MSH4, SDC1, HORMAD1, PTGDR, KDM1B, MORC3, BACH2, CKMT1B, CALML5, AFF1,
MYBL2, TRDMT1, CALML3, FOXG1, CYP1A1, JAG1, SELL, FKBP5, TIMELESS, CALML6, WNT3A, HOXA7, NGF, CALML4, IKBKB, NFYA, XBP1, CUL4A, RECQL5, KDM2A, SLX1A, PRDM16, TEAD1, CRY1, CETN3,
SOCS3, NR1D1, CSF1R, PHF8, KRT7, KRT5, GPX4, RARB, AXIN2, PRDM14, PPARD, MAP1LC3B, NUTM1, LCK, LGR5, FANCC, RRM2B, TFRC, TNFRSF10B, GSTP1, PTCH1, CENPI, CCR2, SOCS1, H1-5,
ALOX15, DKK1, NCOA2, SETMAR, CD33, CD79A, GTF3C1, RAD51B, BGLAP, PDLIM5, TOP1MT, HNRNPA1, RBFOX3, SETX, TARDBP, MLLT1, HOXA10, CCNB2, IFNA2, CCND3, STAT2, TICRR, ENDOG, SKP1, ORC6,
KRT76, CXCL9, UCP2, E2F6, PRL, TRAF6, NR2F2, KDM5D, CYBB, CD27, TP63, PRM2, EEF1A1, ID2, ERCC6, SMYD3, TCF12, SOX3, NEIL1, MYF5, NF2, KMT5C, ERBB3, DEK, ULK1,
POU3F2, TNKS, HMGCR, SETD1B, ABCB1, CCL4, GABPA, NUCB1, TTK, MYH6, H1-1, BMP7, CD2, NKX2-5, HOXB13, RMI2, TYMS, TDP1, WNT5A, MDM4, PER2, TNFRSF8, IL2RA, IRS1, NUMA1,
EDN1, RBM8A, UBE2N, PTPN11, ZNF143, MAVS, EIF2AK2, CDK8, ORC4, AXL, ACLY, ETV1, PAX8, AXIN1, TGFB2, ISG15, HNRNPDL, SLC2A4, ALPL, NR5A1, FASN, TNFSF11, IDO1, DDX3X, DIABLO
